positive regulation of interleukin-18-mediated signaling pathway
Canis lupus familiaris, Gene Ontology annotations

Any process that activates or increases the frequency, rate or extent of interleukin-18-mediated signaling pathway.

Identifier: GO:2000494
Synonyms: positive regulation of interleukin-18-mediated signalling pathway
Parent terms: is a positive regulation of cytokine-mediated signaling pathway; is a regulation of interleukin-18-mediated signaling pathway
Regulates: positively regulates interleukin-18-mediated signaling pathway
Aspect: biological process
Evidence codes: IEA electronic annotation

Genes annotated directly (2):
- NLRP6 (NLR family pyrin domain containing 6): involved in, IEA
- TICAM2 (toll like receptor adaptor molecule 2): involved in, IEA
